Organism: Homo sapiens
Source: miEAA, GO Annotations indirect mature

microRNAs (4):
hsa-miR-200c-3p hsa-miR-21-5p hsa-miR-451a hsa-miR-93-5p

microRNA set: metanephric nephron tubule development (GO:0072234)
